Organism: Mus musculus
Source: Rat Genome Database disease ontology annotations
Further genes annotated only to more specific terms: 11430
Evidence codes: IAGP association of genotype and phenotype; IMP mutant phenotype; ISO sequence orthology

Genes annotated directly (5):
- Cd40lg (CD40 ligand): treatment, IMP PMID:12574329
- Cga (glycoprotein hormones, alpha subunit): ISO from CTD PMID:20146381
- Cyp19a1 (cytochrome P450, family 19, subfamily a, polypeptide 1): ISO from CTD PMID:11985600
- Patl2 (protein associated with topoisomerase II homolog 2 (yeast)): IAGP from MouseDO
- Trpm2 (transient receptor potential cation channel, subfamily M, member 2): ISO from CTD PMID:39952379

Disease: ovarian disease
A female reproductive system disease that is located in the ovary.
Identifier: DOID:1100
Synonyms: ovarian diseases
Parent terms: is a gonadal disease; is a Adnexal Diseases
Child terms with annotated genes: leukoencephalopathy with vanishing white matter (7); progressive leukoencephalopathy with ovarian failure (1); acromesomelic dysplasia 3 (1); ovarian dysfunction (188); anovulation (1); ovarian cyst (219); ovarian hyperstimulation syndrome (9); Ovarian Neoplasms (11332); Ovary Reperfusion Injury (6); Primary Ovarian Failure (160)
